# clozapine

Organism: Homo sapiens
Source: DSigDB
Evidence: ChEMBL activity

Targets (8):
- DRD1 (dopamine receptor D1): Potency 631.0 nM
- HTR7 (5-hydroxytryptamine receptor 7)
- CYP1A2 (cytochrome P450 family 1 subfamily A member 2)
- CYP2C19 (cytochrome P450 family 2 subfamily C member 19)
- CYP3A4 (cytochrome P450 family 3 subfamily A member 4)
- DRD2 (dopamine receptor D2)
- CYP2C9 (cytochrome P450 family 2 subfamily C member 9)
- CBX1 (chromobox 1): Potency 79432.8 nM
